fatty acid oxidation
Danio rerio, ZFIN single-gene phenotypes, by affected structure or process

The removal of one or more electrons from a fatty acid, with or without the concomitant removal of a proton or protons, by reaction with an electron-accepting substance, by addition of oxygen or by removal of hydrogen.

Identifier: GO:0019395
Parent terms: is a fatty acid metabolic process; is a lipid oxidation
Child terms with annotated genes: fatty acid beta-oxidation (1)
Aspect: biological process

Genes whose perturbation gives this phenotype (1):
- cox7a1 (cytochrome c oxidase subunit 7A1): (decreased process quality) cox7a1<brn6/brn6> ZDB-PUB-240505-3

Further genes annotated to more specific terms (1):
- cpt1aa (carnitine palmitoyltransferase 1Aa (liver))
